mannose-6-phosphate isomerase activity
Aspergillus nidulans FGSC A4, Gene Ontology annotations

Catalysis of the reaction: D-mannose 6-phosphate = D-fructose 6-phosphate.

Identifier: GO:0004476
Parent terms: is a intramolecular oxidoreductase activity, interconverting aldoses and ketoses
Aspect: molecular function
Evidence codes: IBA biological aspect of ancestor; IEA electronic annotation

Genes annotated directly (2):
- manA: enables, IBA; IEA
- ANIA_01715 (uncharacterized protein): enables, IBA; IEA
